Gene list: acyl-CoA metabolic process
Species: Homo sapiens
Database: Harmonizome dataset GO Biological Process Annotations 2025
Description: The chemical reactions and pathways involving acyl-CoA, any derivative of coenzyme A in which the sulfhydryl group is in thiolester linkage with an acyl group. (Gene Ontology, GO_0006637)
Link: http://amigo.geneontology.org/amigo/term/GO:0006637
Set type: biological process
Association: gene-biological process associations from curated gene annotations
Measurement: association by literature curation

Genes (32):
ACSL6, MCEE, ACOT8, ACOT7, MLYCD, GLYAT, DLST, ACACA, HMGCS2, ACOT4, ACOT2, ACACB, ACOT9, GPAT4, ACSM2B, SUCLA2, HMGCS1, ACOT6, ACSM4, ACSM6, ACSM1, BAAT, ACSM5, SUCLG2, OXSM,
ACSF2, ACSM2A, OGDH, ACSM3, ACOT1, ACOT12, ACOT11
